Organism: Sus scrofa
Source: Gene Ontology annotations
Aspect: biological process
Evidence codes: IEA electronic annotation

Genes annotated directly (1):
- ATP1B2 (ATPase Na+/K+ transporting subunit beta 2): involved in, IEA

Further genes annotated to more specific terms (1):
- STAP1 (signal transducing adaptor family member 1)

GO term: negative regulation of glial cell migration
Any process that stops, prevents or reduces the frequency, rate or extent of glial cell migration.
Identifier: GO:1903976
Synonyms: down regulation of glia cell migration; down regulation of glial cell migration; down-regulation of glia cell migration; down-regulation of glial cell migration; downregulation of glia cell migration; downregulation of glial cell migration
Parent terms: is a negative regulation of cell migration; is a regulation of glial cell migration
Regulates: negatively regulates glial cell migration
Child terms with annotated genes: negative regulation of microglial cell migration (1)
